Gene set: GOBP_CELLULAR_RESPONSE_TO_INSULIN_LIKE_GROWTH_FACTOR_STIMULUS
Species: Mus musculus
Database: MSigDB 2026.2.Mm, GO biological process
Description: cellular response to insulin-like growth factor stimulus
Exact source: GO:1990314

Members (15):
- Ccna2 (cyclin A2)
- Syap1 (synapse associated protein 1)
- Ctnnb1 (catenin beta 1)
- Igf1r (insulin-like growth factor I receptor)
- Creb1 (cAMP responsive element binding protein 1)
- Igf1 (insulin-like growth factor 1)
- Pten (phosphatase and tensin homolog)
- Fbn1 (fibrillin 1)
- Ghsr (growth hormone secretagogue receptor)
- Cfl1 (cofilin 1, non-muscle)
- Crk (Crk proto-oncogene, adaptor protein)
- Cacna2d3 (calcium channel, voltage-dependent, alpha2/delta subunit 3)
- Itgb3 (integrin beta 3)
- Slc25a33 (solute carrier family 25, member 33)
- Tgfb1 (transforming growth factor, beta 1)
